# SP4 (Sp4 transcription factor)

Organism: Homo sapiens
Source: ChEA3, Enrichr query co-occurrence library
Content: the 300 genes that most often appear with the factor in gene lists submitted for enrichment analysis

Co-occurring genes (298):
NCOA3, EGR1, BHLHE40, LRIG1, PDPK1, AURKB, KLF12, FOS, HOOK1, CREB1, SP3, ETS1, JUN, LCOR, FZD9, PIK3R1, PIGU, NFIB, RORA, HOOK2, DPYSL2, SATB1, MYC, ARID5B, CHD6,
DUSP12, FEM1C, NR1D2, NR3C1, EFNA2, NFIA, HECA, KLF6, TCF7L2, IRS2, HHAT, ARRDC3, MKI67, CELSR1, ZEB1, ADD3, HIF1A, PLPPR3, MBNL1, PKN1, JUNB, ZEB2, DUSP6, POLR1G, ID2,
SP1, PBX1, CCND2, ZBTB20, CHD7, PXDN, HIVEP2, BTG2, ZFHX3, AHR, NR4A1, MELTF, KLF3, JMJD1C, MEF2C, RFX3, FOXO3, KLF4, TCF12, SMARCA2, PAG1, FOXO1, BACH2, EGR2, RFX7,
KLF9, CREBRF, TXNIP, AFF4, TRAF3, KLHL24, CPEB4, DLEC1, PGM2L1, STK17B, CENPF, SKIL, NR2C2, HOOK3, DDR2, AKT3, SLC4A7, CDKN1A, PSIP1, SLC12A2, FOXP1, PHIP, ARHGAP5, KLF7, ZNF292,
NFAT5, ATXN1, SOX4, FKBP5, CHD9, PRDM1, TMPO, GNPDA1, CHEK2, MYBL1, ATF3, SIRT1, DDIT4, FOXN2, CXCR4, RICTOR, NRIP1, FOSL2, UTRN, BCL11A, CTDSP2, TBL1XR1, PTPN4, BCL2L11, INSIG1,
SSBP2, ZNF148, INSL6, NR4A2, POLR1B, ZSWIM6, LONP1, SGK1, HNRNPU, IGF1R, NR3C2, OSBPL8, MAP3K1, MXI1, STAT1, SMC4, SGK3, GLCCI1, BRIP1, KIF1B, KMT2C, CLOCK, FOXN3, CCNG2, RALGPS2,
TET1, BCL6, BBX, LNPEP, SYNE1, SMIM29, MYB, RRM2, ST8SIA4, SMC2, MRTFA, MEF2A, EBF1, TOB1, ARID2, SMAD3, SLC38A2, WNK1, TOP2A, AHNAK, BMPR2, CDK6, SMAD4, JARID2, EZH2,
KLF13, RUNX1, DHX15, IKZF2, BCL2, IVNS1ABP, DEK, RREB1, LMNB1, HOMER1, FANCA, MLLT3, BCLAF1, MARCKS, TLE4, PGAP1, PTBP2, PDE4D, TFRC, ITM2C, RGS2, BAZ2B, LBR, MAFB, PDK4,
CITED2, PTP4A3, CIRBP, MEIS2, ABCA1, ATRX, RPS6KA5, SYNE2, TGFBR2, RBPJ, ZFP36L2, DNPEP, TGFBR3, BMAL1, REV3L, KAT2B, TGFBR1, SORL1, PCMTD1, ELOVL6, KLF2, RASA2, COLEC11, FCHO2, ZFP36L1,
ELK4, QSER1, DMTF1, SESN3, BTG1, ARL4A, STAT3, EPHA4, POU2F1, CELF2, ARID4B, TSC22D1, GATD3, CD2AP, JUND, MAP1B, N4BP2, RASGRP1, KDM7A, ETV1, CHD1, NCOA2, TEAD1, THRB, PTEN,
METAP2, THBS1, PCDHB16, G2E3, ABLIM1, ANKRD44, PSD3, ZBTB38, NEDD4L, NFATC3, PRNP, ATP8A1, PTCH1, NPPC, SUZ12, REL, NIPBL, NFATC2, PDE4B, HMGB2, SERPINB8, USP1, XRN1, HSPA8, ANK3,
SLC39A10, ZBTB10, BPTF, MITF, CCND1, EFNB2, NAP1L1, CISD2, KIT, ATM, RAPGEF6, BCL11B, HIVEP1, SMAD5, KLF10, LIFR, RO60, TENT5C, ETNK1, TNRC6B, ABCB1, MAF, NCOA7
